Microsatellite Instability
Homo sapiens, DisGeNET, curated associations

UMLS: C0920269
Class: Cell or Molecular Dysfunction

Associated genes (15):
- ACVR2A (activin A receptor type 2A): score 0.30; CTD; 1 papers
- BAX (BCL2 associated X, apoptosis regulator): score 0.30; CTD; 1 papers
- BRAF (B-Raf proto-oncogene, serine/threonine kinase): score 0.30; CTD; 1 papers
- MSH6 (mutS homolog 6): score 0.30; CTD; 1 papers
- HDAC2 (histone deacetylase 2): score 0.30; CTD; 1 papers
- MSH3 (mutS homolog 3): score 0.30; CTD; 1 papers
- MTHFR (methylenetetrahydrofolate reductase): score 0.30; CTD; 1 papers
- TARBP2 (TARBP2 subunit of RISC loading complex): score 0.30; CTD; 1 papers
- TGFBR2 (transforming growth factor beta receptor 2): score 0.30; CTD; 2 papers
- ARID1A (AT-rich interaction domain 1A): score 0.30; CTD; 1 papers
- SETD2 (SET domain containing 2, histone lysine methyltransferase): score 0.30; CTD; 1 papers
- XPO5 (exportin 5): score 0.30; CTD; 1 papers
- MIR155 (microRNA 155): score 0.30; CTD; 1 papers
- MIR21 (microRNA 21): score 0.30; CTD; 1 papers
- MIR1273C (microRNA 1273c): score 0.30; CTD; 1 papers
